GOBP_HAIR_CELL_DIFFERENTIATION
Mus musculus, MSigDB 2026.2.Mm, GO biological process

hair cell differentiation

Exact source: GO:0035315

Members (72):
Ush1c, Ush2a, Cdh23, Scrib, Ankrd24, Hes1, Grxcr2, Elmod3, Grxcr1, Rhbdf2, Wdpcp, Tprn, Mycn, Clic5, Pou4f3, Dll1, Pcdh15, Lhfpl5, Esrp1, Tmc1, Kcnma1, Minar2, Ercc2, Hey2, Myo3a,
Mcoln3, Sod1, Tomt, Hes5, Slitrk6, Slc4a7, Tecta, Dlx3, Pls1, Fgfr1, Strc, Lamc1, Myo6, Nherf1, Atoh1, Cux1, Triobp, Atp2b2, Tmem132e, Tgm3, Jag2, Pdzd7, Myo7a, Pafah1b1, Alg10,
Kcnq1, Gabrb3, Ripor2, Gabrb2, Rbpj, Rac1, Notch1, Hey1, Clrn2, Clrn1, Whrn, Ptprq, Mycl, Gfi1, Slc44a4, Ercc3, Mir96, Rest, Myo3b, Sec24b, Gabra5, Jag1
